GO term: 3'-5' DNA helicase activity
Species: Mus musculus
Database: Gene Ontology annotations
Description: Unwinding a DNA helix in the direction 5' to 3', driven by ATP hydrolysis.
Identifier: GO:0043138
Synonyms: 3' to 5' DNA helicase activity; ATP-dependent 3' to 5' DNA helicase activity; ATP-dependent 3'-5' DNA helicase activity
Parent terms: is a DNA helicase activity
Child terms with annotated genes: single-stranded 3'-5' DNA helicase activity (3)
Aspect: molecular function
Evidence codes: EXP inferred from experiment; IBA biological aspect of ancestor; IDA direct assay; IEA electronic annotation; ISO sequence orthology; ISS sequence or structural similarity; NAS non-traceable author statement

Genes annotated directly (14):
- Blm (Bloom syndrome, RecQ like helicase): enables, EXP PMID:9655940; IDA PMID:9840919; IEA; IBA; 1 more
- Dhx9 (DExH-box helicase 9): enables, ISS; IBA; ISO
- Fancm (Fanconi anemia, complementation group M): enables, IEA; IBA
- Helq (helicase, POLQ-like): enables, IEA; ISS; ISO
- Hfm1 (helicase for meiosis 1): enables, IEA; ISS
- Mcm2 (minichromosome maintenance complex component 2): contributes to, IBA
- Mcm5 (minichromosome maintenance complex component 5): contributes to, IBA
- Mcm8 (minichromosome maintenance 8 homologous recombination repair factor): enables, IEA; ISS; ISO
- Mcm9 (minichromosome maintenance 9 homologous recombination repair factor): enables, IEA; ISS; ISO
- Nav2 (neuron navigator 2): enables, ISO
- Recql5 (RecQ protein-like 5): enables, IEA; ISS; IBA
- Ruvbl1 (RuvB-like AAA ATPase 1): enables, ISO
- Xrcc5 (X-ray repair complementing 5): enables, IEA
- Xrcc6 (X-ray repair cross complementing 6): enables, IEA

Genes annotated directly: enables, IEA; ISS; IBA; ISO (6):
- Ascc3 (activating signal cointegrator 1 complex subunit 3)
- Ercc3 (excision repair cross-complementing rodent repair deficiency, complementation group 3)
- Fbh1 (F-box DNA helicase 1)
- Recql (RecQ protein-like)
- Recql4 (RecQ protein-like 4)
- Wrn (Werner syndrome RecQ like helicase)

Complexes and other annotated entities (1):
- NuA4 histone acetyltransferase complex: enables, NAS PMID:14966270

Further genes annotated to more specific terms (1):
- Mcm6 (minichromosome maintenance complex component 6)
